Organism: Mus musculus
Source: MSigDB 2026.2.Mm, Mammalian Phenotype Ontology

Members (6):
Foxc1, Foxf2, Lgr4, Lmx1b, Mitf, Pxdn

Set: MP_CILIARY_BODY_HYPOPLASIA
decrease in the number of normal cells in normal arrangement in the ciliary body, typically resulting in decreased size
Exact source: MP:0013743
